Organism: Rattus norvegicus
Source: Rat Genome Database disease ontology annotations
Evidence codes: ISO sequence orthology; ISS sequence or structural similarity

Genes annotated directly (35):
- Tnnt2 (troponin T2, cardiac type): ISO from ClinVar PMID:10085122
- Klf1 (KLF transcription factor 1): ISS from MouseDO
- Cad (carbamoyl-phosphate synthetase 2, aspartate transcarbamylase, and dihydroorotase): ISO from CTD PMID:38827
- RT1-Bb (RT1 class II, locus Bb): ISO PMID:12513847
- Abcc6 (ATP binding cassette subfamily C member 6): ISO PMID:21281810
- Gstt1 (glutathione S-transferase theta 1): susceptibility, ISO PMID:19838709
- Lcn2 (lipocalin 2): ISO from CTD PMID:16755567
- Apoe (apolipoprotein E): ISO PMID:22705320
- Cacna1h (calcium voltage-gated channel subunit alpha1 H): ISO from CTD PMID:31542421
- Col1a1 (collagen type I alpha 1 chain): ISO PMID:12803121
- Hp (haptoglobin): ISO PMID:22885163
- Epo (erythropoietin): ISO from CTD PMID:16225658
- Hfe (homeostatic iron regulator): ISO PMID:14703689; ISO PMID:17160266
- Gata1 (GATA binding protein 1): treatment, ISO PMID:16696909
- Cfb (complement factor B): ISO PMID:6914868
- Apob (apolipoprotein B): ISO PMID:9180253
- Tnf (tumor necrosis factor): ISO PMID:19103526
- Gsr (glutathione-disulfide reductase): ISO PMID:20126808
- Il1a (interleukin 1 alpha): ISO PMID:21576933
- Hbb-b1: ISO from OMIM; ISO from ClinVar PMID:10233364; ISO from CTD PMID:16755567; 7 more | treatment, ISO PMID:16631345
- Tert (telomerase reverse transcriptase): ISO PMID:18466174
- Il6 (interleukin 6): ISO PMID:23905873
- Bcl11a (BCL11 transcription factor A): ISO PMID:22258351 | severity, ISO PMID:23541515; ISO PMID:25751242 | treatment, ISO PMID:25574177
- Hba-a2 (hemoglobin alpha, adult chain 2): ISO from ClinVar PMID:11410420; ISO from CTD PMID:17292142
- Tfr2 (transferrin receptor 2): ISO from CTD PMID:16755567; ISO PMID:16755567
- Hbs1l (HBS1-like translational GTPase): ISO PMID:18839276
- Umps (uridine monophosphate synthetase): ISO from CTD PMID:38827
- Hamp (hepcidin antimicrobial peptide): ISO from CTD PMID:16755567; ISO PMID:23905873 | treatment, ISO PMID:17299088
- Tfrc (transferrin receptor): ISO from CTD PMID:16755567; ISO PMID:16755567
- Pjvk (pejvakin): ISO from ClinVar PMID:17301963
- Pon1 (paraoxonase 1): ISO PMID:26608512
- Gh1 (growth hormone 1): treatment, ISO PMID:2045623
- Hbb-b2: ISO from CTD PMID:17018382
- Dhodh (dihydroorotate dehydrogenase): ISO from CTD PMID:38827
- Igfbp3 (insulin-like growth factor binding protein 3): ISO PMID:9666877

Shown not to apply (1):
- Hfe : no association, ISO PMID:17160266

Further genes annotated to more specific terms (3):
- Hbg1 (hemoglobin subunit gamma 1)
- Hbb-bs
- Ins2 (insulin 2)

Disease: beta thalassemia
A thalassemia characterized by the reduced or absent synthesis of the beta globin chains of hemoglobin.
Identifier: DOID:12241
Synonyms: Beta-thalassemia, lermontov type; beta thalassemias; beta Type Microcytemia; beta Type Microcytemias; beta Type Thalassemia; beta Type Thalassemias
Parent terms: is a thalassemia
Child terms with annotated genes: autosomal dominant beta thalassemia (1); beta-thalassemia major (4); beta-thalassemia intermedia (1); delta beta-thalassemia (4); X-linked thrombocytopenia with beta-thalassemia (1)
